# BENZOXIQUINE

Organism: Homo sapiens
Source: Probes & Drugs

Targets (5):
- HDAC6 (histone deacetylase 6): biochemical pActivity 6.03
- LMNA (lamin A/C): biochemical pActivity 5.4
- METAP1 (methionyl aminopeptidase 1): biochemical pActivity 4.37
- METAP2 (methionyl aminopeptidase 2): cellular pActivity 4.46
- RORC (RAR related orphan receptor C): biochemical pActivity 5.7
